# ARID5B

Organism: Homo sapiens
Source: miEAA, NPInter mature

microRNAs (112):
- hsa-miR-101-3p
- hsa-miR-106a-3p
- hsa-miR-106b-3p
- hsa-miR-1202
- hsa-miR-1229-3p
- hsa-miR-1237-3p
- hsa-miR-1251-5p
- hsa-miR-1278
- hsa-miR-128-3p
- hsa-miR-1305
- hsa-miR-136-3p
- hsa-miR-141-3p
- hsa-miR-144-3p
- hsa-miR-16-2-3p
- hsa-miR-17-3p
- hsa-miR-182-3p
- hsa-miR-186-3p
- hsa-miR-188-3p
- hsa-miR-195-3p
- hsa-miR-200a-3p
- hsa-miR-20a-3p
- hsa-miR-20b-3p
- hsa-miR-21-3p
- hsa-miR-218-1-3p
- hsa-miR-218-2-3p
- hsa-miR-22-3p
- hsa-miR-302a-3p
- hsa-miR-302b-3p
- hsa-miR-302c-3p
- hsa-miR-302d-3p
- hsa-miR-302e
- hsa-miR-3065-3p
- hsa-miR-30a-3p
- hsa-miR-30b-3p
- hsa-miR-30c-1-3p
- hsa-miR-30d-3p
- hsa-miR-30e-3p
- hsa-miR-3115
- hsa-miR-3121-3p
- hsa-miR-3126-3p
- hsa-miR-3143
- hsa-miR-3148
- hsa-miR-3153
- hsa-miR-3168
- hsa-miR-3182
- hsa-miR-3202
- hsa-miR-320a-3p
- hsa-miR-320b
- hsa-miR-320c
- hsa-miR-320d
- hsa-miR-329-3p
- hsa-miR-335-3p
- hsa-miR-338-3p
- hsa-miR-342-3p
- hsa-miR-34b-3p
- hsa-miR-362-3p
- hsa-miR-369-3p
- hsa-miR-372-3p
- hsa-miR-373-3p
- hsa-miR-374a-3p
- hsa-miR-374b-3p
- hsa-miR-377-3p
- hsa-miR-378a-3p
- hsa-miR-378b
- hsa-miR-378c
- hsa-miR-382-3p
- hsa-miR-422a
- hsa-miR-4260
- hsa-miR-4265
- hsa-miR-4296
- hsa-miR-432-3p
- hsa-miR-4322
- hsa-miR-4429
- hsa-miR-448
- hsa-miR-452-3p
- hsa-miR-495-3p
- hsa-miR-501-3p
- hsa-miR-502-3p
- hsa-miR-520a-3p
- hsa-miR-520b-3p
- hsa-miR-520c-3p
- hsa-miR-520d-3p
- hsa-miR-520e-3p
- hsa-miR-520g-3p
- hsa-miR-520h
- hsa-miR-544a
- hsa-miR-545-3p
- hsa-miR-548a-5p
- hsa-miR-548c-3p
- hsa-miR-548i
- hsa-miR-548j-5p
- hsa-miR-548l
- hsa-miR-548n
- hsa-miR-548w
- hsa-miR-561-3p
- hsa-miR-5688
- hsa-miR-576-3p
- hsa-miR-579-3p
- hsa-miR-580-3p
- hsa-miR-584-5p
- hsa-miR-600
- hsa-miR-616-3p
- hsa-miR-619-3p
- hsa-miR-636
- hsa-miR-661
- hsa-miR-708-3p
- hsa-miR-767-3p
- hsa-miR-874-3p
- hsa-miR-889-3p
- hsa-miR-890
- hsa-miR-922
- hsa-miR-943
